Organism: Homo sapiens
Source: GenCC gene-disease validity submissions

Genes (1):
- PRDM13 (PR/SET domain 13): strong (autosomal dominant, PanelApp Australia) PMID:30710461 PMID:34730112

Disease: progressive bifocal chorioretinal atrophy
Identifier: MONDO:0010932
